Set: Myosin II filament
Species: Homo sapiens
Database: Enrichr library Jensen COMPARTMENTS
Set type: proteins located in a subcellular compartment
Resource: http://compartments.jensenlab.org/

Genes (17):
- CDC42BPA (CDC42 binding protein kinase alpha)
- NUP98 (nucleoporin 98 and 96 precursor)
- VCL (vinculin)
- IQGAP1 (IQ motif containing GTPase activating protein 1)
- DGKA (diacylglycerol kinase alpha)
- MYL11 (myosin light chain 11)
- TTN (titin)
- CSNK2A1 (casein kinase 2 alpha 1)
- SLC3A2 (solute carrier family 3 member 2)
- CDK2 (cyclin dependent kinase 2)
- MYLK (myosin light chain kinase)
- ARPC1A (actin related protein 2/3 complex subunit 1A)
- MYL12B (myosin light chain 12B)
- FSCN1 (fascin actin-bundling protein 1)
- FSCN3 (fascin actin-bundling protein 3)
- CDK1 (cyclin dependent kinase 1)
- ANLN (anillin, actin binding protein)
